# Role of DCC in regulating apoptosis

Organism: Homo sapiens
Source: Harmonizome dataset Reactome Pathways 2014
Set type: pathway

Genes (10):
- APPL1 (adaptor protein, phosphotyrosine interacting with PH domain and leucine zipper 1)
- CASP3 (caspase 3)
- CASP9 (caspase 9)
- DAPK1 (death associated protein kinase 1)
- DAPK2 (death associated protein kinase 2)
- DAPK3 (death associated protein kinase 3)
- DCC (DCC netrin 1 receptor)
- MAGED1 (MAGE family member D1)
- UNC5A (unc-5 netrin receptor A)
- UNC5B (unc-5 netrin receptor B)
